GO term: histone deacetylase activity, hydrolytic mechanism
Species: Arabidopsis thaliana
Database: Gene Ontology annotations
Description: Catalysis of the reaction: H2O + N6-acetyl-L-lysyl-[histone] = acetate + L-lysyl-[histone].
Identifier: GO:0141221
Synonyms: histone deacetylase activity, NAD-independent
Parent terms: is a histone deacetylase activity; is a hydrolase activity, acting on carbon-nitrogen (but not peptide) bonds, in linear amides
Aspect: molecular function
Evidence codes: EXP inferred from experiment; IEA electronic annotation; ISS sequence or structural similarity

Genes annotated directly (6):
- HDA08 (histone deacetylase 8): enables, IEA; ISS
- HDA18 (histone deacetylase of the RPD3/HDA1 superfamily 18): enables, EXP PMID:23362208; IEA
- HDA05 (histone deacetylase 5): enables, EXP PMID:25922987; IEA
- HDA15 (histone deacetylase 15): enables, EXP PMID:23548744; IEA
- HDA6 (histone deacetylase 6): enables, EXP PMID:21398257; IEA
- HD1 (histone deacetylase 1): enables, EXP PMID:16699543; IEA

Genes annotated directly: enables, IEA (5):
HDA7 HDA2 hda17 hda10 HDA9
